# Thymocytes

Organism: Homo sapiens
Source: Enrichr library PanglaoDB Augmented 2021
Set type: marker genes of a cell type
Resource: https://panglaodb.se/

Genes (118):
- ALOX5AP (arachidonate 5-lipoxygenase activating protein)
- AOAH (acyloxyacyl hydrolase)
- ARHGAP25 (Rho GTPase activating protein 25)
- ARHGAP30 (Rho GTPase activating protein 30)
- ARHGAP9 (Rho GTPase activating protein 9)
- BCL6 (BCL6 transcription repressor)
- BIN2 (bridging integrator 2)
- CCL4 (C-C motif chemokine ligand 4)
- CCR2 (C-C motif chemokine receptor 2)
- CCR5 (C-C motif chemokine receptor 5)
- CD1A (CD1a molecule)
- CD1D (CD1d molecule)
- CD2 (CD2 molecule)
- CD244 (CD244 molecule)
- CD247 (CD247 molecule)
- CD27 (CD27 molecule)
- CD28 (CD28 molecule)
- CD300A (CD300a molecule)
- CD37 (CD37 molecule)
- CD38 (CD38 molecule)
- CD3D (CD3 delta subunit of T-cell receptor complex)
- CD3E (CD3 epsilon subunit of T-cell receptor complex)
- CD4 (CD4 molecule)
- CD48 (CD48 molecule)
- CD5 (CD5 molecule)
- CD52 (CD52 molecule)
- CD53 (CD53 molecule)
- CD69 (CD69 molecule)
- CD8A (CD8 subunit alpha)
- CD99 (CD99 molecule (Xg blood group))
- CEACAM21 (CEA cell adhesion molecule 21)
- CIDEA (cell death inducing DFFA like effector a)
- CORO1A (coronin 1A)
- CST7 (cystatin F)
- CXCR3 (C-X-C motif chemokine receptor 3)
- CXCR4 (C-X-C motif chemokine receptor 4)
- CYTH4 (cytohesin 4)
- CYTIP (cytohesin 1 interacting protein)
- DOK2 (docking protein 2)
- DPEP2 (dipeptidase 2)
- EVI2B (ecotropic viral integration site 2B)
- EZR (ezrin)
- FGR (FGR proto-oncogene, Src family tyrosine kinase)
- GBP5 (guanylate binding protein 5)
- GIMAP1 (GTPase, IMAP family member 1)
- GIMAP4 (GTPase, IMAP family member 4)
- GIMAP5 (GTPase, IMAP family member 5)
- GIMAP6 (GTPase, IMAP family member 6)
- GIMAP7 (GTPase, IMAP family member 7)
- GMFG (glia maturation factor gamma)
- GNLY (granulysin)
- GPR174 (G protein-coupled receptor 174)
- GPR65 (G protein-coupled receptor 65)
- GZMA (granzyme A)
- GZMB (granzyme B)
- GZMH (granzyme H)
- GZMK (granzyme K)
- HCLS1 (hematopoietic cell-specific Lyn substrate 1)
- HCST (hematopoietic cell signal transducer)
- ICOS (inducible T cell costimulator)
- IKZF1 (IKAROS family zinc finger 1)
- IL10RA (interleukin 10 receptor subunit alpha)
- IL16 (interleukin 16)
- IL2RA (interleukin 2 receptor subunit alpha)
- IL2RG (interleukin 2 receptor subunit gamma)
- ITGAL (integrin subunit alpha L)
- ITGB2 (integrin subunit beta 2)
- JAML (junction adhesion molecule like)
- LAPTM5 (lysosomal protein transmembrane 5)
- LCP2 (lymphocyte cytosolic protein 2)
- LSP1 (lymphocyte specific protein 1)
- LTB (lymphotoxin beta)
- MYO1F (myosin IF)
- MYO1G (myosin IG)
- NCF1 (neutrophil cytosolic factor 1)
- NCF1B (neutrophil cytosolic factor 1B (pseudogene))
- NCF1C (neutrophil cytosolic factor 1C (pseudogene))
- NCF4 (neutrophil cytosolic factor 4)
- NCKAP1L (NCK associated protein 1 like)
- NKG7 (natural killer cell granule protein 7)
- NOTCH1 (notch receptor 1)
- P2RY10 (P2Y receptor family member 10)
- PARVG (parvin gamma)
- PIK3R5 (phosphoinositide-3-kinase regulatory subunit 5)
- PLEK (pleckstrin)
- PRF1 (perforin 1)
- PSTPIP1 (proline-serine-threonine phosphatase interacting protein 1)
- PTPRC (protein tyrosine phosphatase receptor type C)
- PTPRCAP (protein tyrosine phosphatase receptor type C associated protein)
- RASAL3 (RAS protein activator like 3)
- S1PR4 (sphingosine-1-phosphate receptor 4)
- SASH3 (SAM and SH3 domain containing 3)
- SELL (selectin L)
- SELPLG (selectin P ligand)
- SH2D1A (SH2 domain containing 1A)
- SIRPG (signal regulatory protein gamma)
- SIT1 (signaling threshold regulating transmembrane adaptor 1)
- SLA (Src like adaptor)
- SLAMF1 (signaling lymphocytic activation molecule family member 1)
- SLAMF6 (SLAM family member 6)
- SNX20 (sorting nexin 20)
- TAGAP (T cell activation RhoGTPase activating protein)
- TBC1D10C (TBC1 domain family member 10C)
- TBX21 (T-box transcription factor 21)
- TIPE2 (TNF alpha induced protein 8 like 2)
- TMC8 (transmembrane channel like 8)
- TNF (tumor necrosis factor)
- TNFSF8 (TNF superfamily member 8)
- TRAC (T cell receptor alpha constant)
- TRAF3IP3 (TRAF3 interacting protein 3)
- TRAT1 (T cell receptor associated transmembrane adaptor 1)
- TRBC1 (T cell receptor beta constant 1)
- TSHR (thyroid stimulating hormone receptor)
- UBASH3A (ubiquitin associated and SH3 domain containing A)
- UCP2 (uncoupling protein 2)
- VNN2 (vanin 2)
- WAS (WASP actin nucleation promoting factor)
- ZAP70 (zeta chain of T cell receptor associated protein kinase 70)
